Organism: Homo sapiens
Source: Probes & Drugs

Targets (14):
- ADORA1 (adenosine A1 receptor): antagonist; biochemical pActivity 6.39; cellular pActivity 6.4
- ADORA2A (adenosine A2a receptor): antagonist; biochemical pActivity 6.3; cellular pActivity 6.15
- ADORA2B (adenosine A2b receptor): cellular pActivity 4.17
- ADORA3 (adenosine A3 receptor): antagonist; biochemical pActivity 6.24; cellular pActivity 6.24
- AMPC: biochemical pActivity 5.05
- BLM (BLM RecQ like helicase): biochemical pActivity 5.15
- CHRM1 (cholinergic receptor muscarinic 1): biochemical pActivity 7.55
- CYP1A2 (cytochrome P450 family 1 subfamily A member 2): biochemical pActivity 4.5
- CYP3A4 (cytochrome P450 family 3 subfamily A member 4): biochemical pActivity 6.0
- KDM4E (lysine demethylase 4E): biochemical pActivity 4.45
- LMNA (lamin A/C): biochemical pActivity 5.65
- NPSR1 (neuropeptide S receptor 1): biochemical pActivity 7.5
- PMP22 (peripheral myelin protein 22): biochemical pActivity 4.02
- THRB (thyroid hormone receptor beta): biochemical pActivity 5.4

Compound: MRS 1754
